Organism: Rattus norvegicus
Source: Rat Genome Database disease ontology annotations
Evidence codes: ISO sequence orthology

Genes annotated directly (1):
- Edaradd (EDAR associated via death domain): ISO from OMIM; ISO from ClinVar PMID:11780064

Disease: ectodermal dysplasia 11A
A hypohidrotic ectodermal dysplasia that has material basis in heterozygous mutation in the EDARADD gene on chromosome 1q42-q43.
Identifier: DOID:0111653
Synonyms: ECTD11A; ectodermal dysplasia 11A, hypohidrotic/hair/tooth type, autosomal dominant; HED
Parent terms: is a autosomal dominant disease; is a hypohidrotic ectodermal dysplasia
